apolipoprotein receptor binding
Canis lupus familiaris, Gene Ontology annotations

Binding to an apolipoprotein receptor.

Identifier: GO:0034190
Parent terms: is a signaling receptor binding
Child terms with annotated genes: apolipoprotein A-I receptor binding (3)
Aspect: molecular function
Evidence codes: IEA electronic annotation

Genes annotated directly (2):
- APOA2 (apolipoprotein A2): enables, IEA
- APOA1 (apolipoprotein A1): enables, IEA

Further genes annotated to more specific terms (2):
ABCA12 NR1H2
